250 min post first-cleavage Ce
Caenorhabditis elegans, WormBase development annotations

The time period encompassing the 250th minute post first cleavage at 20 Centigrade with respect to Sulston's lineage tree.

Identifier: WBls:0000361
Parent terms: is a occurrent; is a C. elegans life stage occurring during gastrulation; part of gastrulating embryo Ce

Genes expressed at this stage: WBPaper00040986 (85):
- tbx-9 (T-box transcription factor tbx-9)
- elt-1 (GATA-type domain-containing protein;Transcription factor elt-1)
- pha-4 (Defective pharyngeal development protein 4)
- eor-1 (C2H2-type domain-containing protein;Zinc finger protein)
- pros-1 (Homeobox protein prospero homolog 1)
- ama-1 (DNA-directed RNA polymerase II subunit RPB1)
- elt-6 (Transcription factor elt-6)
- nhr-25 (Nuclear hormone receptor family member nhr-25)
- lin-32 (Protein lin-32)
- lin-39 (Homeobox protein lin-39)
- ceh-43 (Homeobox domain-containing protein;Homeobox protein ceh-43)
- swsn-7 (ARID domain-containing protein;SWI/SNF chromatin remodeling complex subunit swsn-7)
- C25D7.10 (TPT domain-containing protein)
- hnd-1 (Hand transcription factor 1)
- tbx-35 (T-box transcription factor tbx-35)
- dhhc-10 (Palmitoyltransferase)
- madf-10 (MADF domain-containing protein)
- egl-27 (Egg-laying defective protein 27;GATA-type domain-containing protein)
- tps-2 (Alpha,alpha-trehalose-phosphate synthase;Trehalose-6-phosphate phosphatase C-terminal domain-containing protein)
- ceh-32 (Homeobox protein ceh-32)
- myrf-2 (Myelin regulatory factor homolog 2, N-terminal)
- tbx-11 (Putative T-box protein 11)
- F16B12.6 (DUF7747 domain-containing protein)
- zip-8 (bZIP transcription factor 8)
- mnm-2 (Zinc finger protein mnm-2)
- dpy-31 (Zinc metalloproteinase dpy-31)
- cdc-5L (Cell division cycle 5-like protein)
- ges-1 (Gut esterase 1)
- eef-1A.1 (Elongation factor 1-alpha)
- ceh-21 (Homeobox protein ceh-21)
- hlh-1 (Myoblast determination protein 1 homolog)
- hlh-26 (Helix-loop-helix protein 26)
- die-1 (C2H2-type domain-containing protein)
- gadr-1 (pseudo)
- hlh-3 (Helix-loop-helix protein 3)
- sdz-28 (BTB domain-containing protein)
- nhr-23 (Nuclear hormone receptor family member nhr-23)
- sdz-38 (C2H2-type domain-containing protein)
- lin-26 (Transcription factor lin-26)
- nhr-79 (Nuclear hormone receptor family member nhr-79;Nuclear receptor domain-containing protein)
- mir-57 (ncRNA)
- hlh-16 (BHLH domain-containing protein)
- T22C8.3 (C2H2-type domain-containing protein)
- ceh-16 (Homeobox protein engrailed-like ceh-16)
- pal-1 (Homeobox protein pal-1)
- nfyb-1 (Nuclear transcription factor Y subunit nfyb-1)
- ceh-36 (Homeobox protein ceh-36)
- nhr-67 (Nuclear hormone receptor family member nhr-67)
- egl-5 (Homeobox protein egl-5)
- vab-7 (Homeobox protein vab-7)
- lin-11 (Protein lin-11)
- nhr-68 (NR LBD domain-containing protein;Nuclear hormone receptor family member nhr-68)
- cep-1 (Transcription factor cep-1)
- moe-3 (CCCH-type zinc finger protein moe-3)
- mab-5 (Homeobox protein mab-5)
- tlp-1 (Zinc finger protein tlp-1)
- nhr-69 (Nuclear hormone receptor family member nhr-69)
- sma-9 (Transcription factor sma-9)
- C50F7.5 (Basic proline-rich protein)
- alr-1 (Homeobox ARX homolog alr-1)
- F21D5.9 (C2H2-type domain-containing protein)
- glp-1 (glp-1/Notch intracellular domain)
- nhr-2 (Nuclear hormone receptor family member nhr-2)
- saeg-2 (Suppressor of activated egl-4 protein 2)
- rbm-26 (C3H1-type domain-containing protein;RRM domain-containing protein)
- rad-54.L2 (Helicase ARIP4;Helicase ATP-binding domain-containing protein)
- mep-1 (MOG interacting and ectopic P-granules protein 1)
- B0310.2 (C2H2-type domain-containing protein;Putative zinc finger protein B0310.2)
- R144.3 (C2H2-type domain-containing protein)
- nhr-49 (NR LBD domain-containing protein;Nuclear hormone receptor family member nhr-49)
- pax-3 (Paired box protein 3 homolog)
- dpl-1 (Transcription factor dpl-1)
- nhr-171 (Nuclear receptor domain-containing protein)
- lsy-27 (Zinc finger protein lsy-27)
- dsl-1 (Delta-like protein dsl-1)
- tbx-8 (T-box transcription factor tbx-8)
- pbrm-1 (Bromo domain-containing protein;HMG box domain-containing protein)
- cnd-1 (Neurogenic differentiation factor 1)
- ceh-41 (Homeobox domain-containing protein)
- attf-4 (AT hook-containing protein attf-4)
- unc-130 (Forkhead box protein unc-130)
- fkh-4 (Forkhead box protein fkh-4)
- pgp-3 (Multidrug resistance protein pgp-3)
- ceh-6 (Homeobox protein ceh-6)
- sup-37 (C2H2-type domain-containing protein)
